# central element

Organism: Homo sapiens
Source: Harmonizome dataset COMPARTMENTS Text-mining Protein Localization Evidence Scores
Set type: cellular component
Association: protein-cellular component associations from automated text-mining of biomedical literature
Measurement: association by text-mining

A structural unit of the synaptonemal complex found between the lateral elements. (Gene Ontology, GO_0000801)

Genes (59):
TEX12, SYCE2, SYCE1, ZFP62, MIR223, SLC35B4, RBFOX2, JAKMIP1, MIR203A, NEGR1, ESCO2, IGF2BP2, RPL30, SON, SRL, MAPK7, VEZF1, TRDN, CHM, CASQ1, CASQ2, WNT7A, CACNA1S, WNT11, KISS1,
SYCP1, RABEP1, PROCR, HSPA1B, FUT3, SUMF2, TRPM7, GPC3, RPS6KA1, ASPH, E2F4, SRP54, FGD1, GZMA, F10, TYK2, PER2, FBXW7, CDC7, NTSR1, HSPA1A, SMC3, ADSL, IL1RN, ENO1,
PLK4, GRIA4, CCK, CAMP, CRK, JAK1, PRC1, FST, MMUT
